toll-like receptor 3 signaling pathway
Mus musculus, Gene Ontology annotations

The series of molecular signals initiated by a ligand binding to the endolysosomal toll-like receptor 3.

Identifier: GO:0034138
Synonyms: TLR3 signaling pathway; toll-like receptor 3 signalling pathway
Parent terms: is a endolysosomal toll-like receptor signaling pathway
Aspect: biological process
Evidence codes: IBA biological aspect of ancestor; IEA electronic annotation; IMP mutant phenotype; ISO sequence orthology

Genes annotated directly (13):
- Cd86 (CD86 antigen): involved in, IMP (occurs in microglial cell) PMID:25158758
- Havcr2 (hepatitis A virus cellular receptor 2): involved in, IMP PMID:22842346
- Irf1 (interferon regulatory factor 1): acts upstream of or within, ISO PMID:28970238
- Irf2 (interferon regulatory factor 2): acts upstream of or within, ISO PMID:28970238
- Rftn1 (raftlin lipid raft linker 1): acts upstream of or within, ISO PMID:21266579
- Rnf170 (ring finger protein 170): acts upstream of or within, IMP PMID:31076723
- Scimp (SLP adaptor and CSK interacting membrane protein): involved in, IMP PMID:28098138
- Src (src proto-oncogene, non-receptor tyrosine kinase): acts upstream of or within, ISO
- Ticam1 (TIR domain containing adaptor molecule 1): involved in, IEA; ISO
- Tlr3 (toll-like receptor 3): acts upstream of or within, ISO; ISO PMID:28970238 | involved in, IEA; ISO
- Tnip2 (TNFAIP3 interacting protein 2): involved in, IMP PMID:16633345; IBA
- Unc93b1 (unc-93 homolog B1, TLR signaling regulator): involved in, IMP PMID:16415873; IBA; IEA; ISO
- Znrf1 (zinc and ring finger 1): acts upstream of or within, ISO

Genes annotated directly: involved in, ISO (7):
- Oas1a (2'-5' oligoadenylate synthetase 1A)
- Oas1c (2'-5' oligoadenylate synthetase 1C)
- Oas1d (2'-5' oligoadenylate synthetase 1D)
- Oas1e (2'-5' oligoadenylate synthetase 1E)
- Oas1f (2'-5' oligoadenylate synthetase 1F)
- Oas1h (2'-5' oligoadenylate synthetase 1H)
- Tnf (tumor necrosis factor)
